Phenotype: utilization of carbon source: absent (myristic acid)
Species: Candida albicans SC5314
Database: Candida Genome Database phenotype annotations
Parent terms: is a utilization of carbon source: absent

Genes whose perturbation gives this phenotype (1):
- FOX2 (bifunctional hydroxyacyl-CoA dehydrogenase/enoyl-CoA hydratase): null, homozygous diploid, classical genetics PMID:17158734
